Gene set: CL40 LARGE INTESTINE
Species: Homo sapiens
Database: Enrichr library Cancer Cell Line Encyclopedia
Set type: genes highly expressed in a cancer cell line relative to other lines
Resource: https://portals.broadinstitute.org/ccle/home

Genes (210):
ABCA17P, ABHD2, ACADS, ACE2, ACOT11, ADRA2A, AGR3, AIFM3, AKAP19, ALPG, ALPK3, ANKFN1, AOAH, AOC1, APOBEC1, AQP7, ASCL2, ATP10B, ATP6V1C2, B3GALT5, B3GNT8, BCL2L14, BCL2L15, BEST4, BTNL3,
C15orf62, C3orf85, C9orf152, CAB39L, CALCOCO1, CAPN5, CCNP, CDH17, CDHR5, CDX1, CDX2, CEACAM1, CEACAM5, CEACAM7, CEL, CFTR, CHADL, CHST4, CHST5, CIDEC, CLDN2, CLIC5, CLOCK, CLRN3, CNTD1,
COL6A6, CST5, CTSE, CXCL11, CYP2B6, CYP3A4, CYP4F12, DIO3, DIO3OS, DKK4, DPEP1, EFNB1, EPS8L3, ERN2, FABP1, FAM3D, FFAR4, FOXA3, FOXRED2, FUT3, FUT6, GCNT3, GDPD3, GGT6, GOLT1A,
GPA33, GPD1, GPR15LG, GPR35, GRHL3, GUCA2A, GUCY2C, HEPH, HMGCS2, HOXB8, HSD3B1, HYAL1, IGFL2, IHH, IL1RN, IL20RA, IL22RA1, IL23A, IL33, ISX, KCNQ1, KLHL35, KLK1, KLK10, KRT20,
LGALS4, LINC03040, LMTK3, LOC100288413, LOC100289255, LOC100505989, LOC100506373, LOC404266, LPAR5, LRATD1, LRRC19, LRRC66, LRRC75A, LY6G6C, LY6G6D, MAOB, MAPK3, MAPRE3, MEP1A, MISP, MOGAT3, MT1G, MUC13, MUC17, MUC2,
MYH14, MYH15, MYH7B, MYO1A, MYO7B, NAT2, NDP, NKD1, NOX1, NR1I2, OR51E1, PADI1, PCK1, PCSK7, PF4, PHGR1, PPARD, PPBP, PPP1R14D, PPP1R36, PRAP1, PRSS1, PRSS3P2, PTCHD4, RAB5B,
REG3A, REG4, REN, RETNLB, RIMBP2, RNASE1, RNF186, SAXO5, SEMA4G, SEMG1, SFTA2, SIRT6, SLC1A7, SLC22A11, SLC26A3, SLC28A3, SLC2A1, SLC35E4, SLC44A4, SLC51B, SLC52A3, SLC6A20, SLCO2B1, SOX30, SOX9-AS1,
SP5, SPATA18, SPINK1, SPNS2, SPRR1A, SPRR1B, SPRR2A, SPRR3, STYXL2, SULT1B1, SULT2B1, TCP11, TFF2, TFF3, TJP3, TLDC2, TM4SF20, TM4SF4, TM4SF5, TMED6, TMEM92, TMPRSS2, TNFSF9, TNNC1, TRABD2A,
TRIM15, TSNARE1, UGT2B15, UPK2, USH1C, VIL1, VILL, WFDC12, XKRX, ZMYND15
